Organism: Danio rerio
Source: Alliance of Genome Resources disease annotations
Evidence codes: IEA electronic annotation

Associated genes (1):
- dmxl2 (Dmx like 2): implicated via orthology, IEA based on DMXL2 (Hsa)

Disease: developmental and epileptic encephalopathy 81
A developmental and epileptic encephalopathy characterized by onset in the first days or months of life of severe refractory seizures, little developmental progress, cerebral atrophy, impaired myelination, thin corpus callosum, and progressive leukoencephalopathy that has material basis in homozygous or compound heterozygous mutation in the DMXL2 gene on chromosome 15q21.2.
Identifier: DOID:0112217
Synonyms: DEE81; early infantile epileptic encephalopathy 81; EIEE81
Parent terms: is a early infantile epileptic encephalopathy; is a autosomal recessive disease; is a developmental and epileptic encephalopathy
